# CHERP

Organism: Homo sapiens
Source: Harmonizome dataset Pathway Commons Protein-Protein Interactions
Set type: interacting protein
Association: protein-protein associations from low-throughput or high-throughput protein-protein interaction data
Measurement: association by data aggregation

calcium homeostasis endoplasmic reticulum protein.  (NCBI Entrez Gene Database, 10523)

Genes (923):
SNIP1, RBM45, BCL7C, USO1, NFIC, CKAP4, NR2F6, CPT1A, HNRNPM, ORC3, SART1, KDM1A, BRD2, U2SURP, ZC3HC1, SNRPB, CHEK1, EHD1, DDX56, RXRB, DIAPH1, ABCF3, NUSAP1, MRPS2, NELFCD,
EWSR1, TMEM214, NCAPH, SNUPN, RPS11, RBM17, LIG3, IPO5, MRPS7, SF3A1, PFAS, MTDH, CSE1L, FANCD2, RPS10, SNAPC4, WDR33, NR2C2, DNM1L, RPS14, PRPF19, MYO15B, NUDC, MCM3, RPS25,
GTPBP10, ACTB, EIF4H, HSPA9, CCT8, RBM5, DNAJC13, IQGAP1, KIF11, VPS36, FASN, EPPK1, BRIX1, PFKM, ROCK2, SRP14, MCM5, USP10, EXOC5, ASPH, RUVBL2, SPEN, ARFGEF2, NCOR1, PARVA,
SRP68, TUBGCP2, CELF1, HNRNPH1, ANLN, GPATCH11, RIF1, TUBA4A, EXOC7, NF1, GEMIN4, ABCF1, GTF3C3, AFG2B, SMCHD1, MAP2K2, ATAD3A, MYC, POLR2A, NCOR2, LENG9, POLR2B, ACLY, STAG1, CCAR1,
SRPK2, RING1, DYNC1LI1, GCN1, PRKDC, VPS33A, PRPF38A, TRIM21, U2AF1, YWHAE, DDX39B, MAP4, RAD18, RPS27, SNRPF, RPS4X, MED12, H1-5, RPS3A, RPS15A, TPR, G3BP2, TTC14, RPS13, TTC33,
PABPC1, TLN1, PTCD3, DAP3, RPS8, RACGAP1, DPF2, SNRNP70, APBB1IP, ARHGEF1, NUP155, CHD3, ACIN1, HNRNPAB, FRA10AC1, FUBP3, PSMD11, CDC27, SMARCA2, EXOC1, CNOT12, MSH6, IPO9, SMARCD1, BABAM1,
CWC15, POLR3D, RPL35, EIF4G1, CSDE1, CCNB1, VRK1, SMARCC1, PUM2, TRMT1L, TMPO, NBN, CAVIN1, RALY, XPO6, TUBGCP4, RARS2, PCNT, HSPD1, CPSF3, LRRC47, HSP90AA1, MYBBP1A, CAND1, EPS8L2,
MOGS, ECT2, DYNC1H1, DOCK8, HNRNPA0, PCBP2, NSUN5, MRPS28, PPP1R10, HSPA6, RPL3, MRPS18C, EIF3B, EIF3C, MLH1, SNRNP27, TSG101, DOCK1, API5, EIF4G2, MCM4, HNRNPDL, NUP107, HSPB1, LUC7L,
HNRNPF, HDAC1, ACTL6A, SEPTIN9, SYMPK, BAZ1A, PARP4, RPL26, MORF4L1, IK, BRD4, ANXA11, EIF3A, UMPS, DHX9, HBS1L, ELP1, CCT3, GTF3C5, EDC4, PTBP3, SNRPD2, PRPF6, ATRX, SMARCAD1,
BRD7, DIS3, CTTN, EPB41L3, FAM120A, RPS29, FYTTD1, GTF3C4, TOX4, RPL23, HNRNPK, DNAJA1, DCTN1, CDC16, EHMT1, SIRT7, ADNP, RBBP7, DDX23, TAOK1, PHF5A, STK24, KIF21A, NACC1, ARFIP1,
SRSF5, BLM, GCFC2, RPS2, SMARCA5, INTS1, IPO7, HDLBP, NONO, DDX5, MARK2, RPL36A, PDLIM7, MTA3, SQSTM1, RACK1, LRRC59, CNOT1, POLR1A, MYH9, DDX1, INTS8, MLKL, SPTAN1, FHOD1,
SF3B4, BZW2, SCYL2, ZNF326, PSMC2, TAF9, MRPS27, GNA14, PARVB, VASP, MRE11, SRP9, COPS6, SF3B5, PDCD6IP, COPB1, CPSF7, SRRM2, CPSF2, MRPL11, MSH2, SNW1, CRTAP, ETV6, TWF1,
EIF4A3, SMN2, PELO, BID, SNRPN, SRP19, EXOSC6, CSTF3, LUC7L2, NELFB, DOCK5, CIRBP, HIP1R, KPNA1, HELLS, TRUB1, EIF3D, PURA, EIF3K, RPA2, POLR2D, LRWD1, ARF4, PPFIA1, RNF2,
SRPK1, TIAL1, CSK, SNRPA1, YY1, RCOR1, VIM, RFC3, DHX8, PFKP, SFI1, DDX17, ILF3, CSTF1, DDX19A, KIF27, RPLP0, COLGALT1, CLINT1, SLC1A3, EHD4, ERAL1, PPP2R1B, EIF3M, OXSR1,
RBBP5, NSD2, CARD10, MED12L, SRPRB, RFC4, CDC5L, PRCC, RRP12, APBB1, GNB3, RTRAF, KPNB1, USP48, LRPPRC, POLR3E, LRRC1, HSD17B4, AGGF1, ARF5, CTNNA1, TP53, PES1, LAS1L, HAUS7,
RPA1, PSMC3, PNN, SFPQ, SNRPA, RPS24, ILK, SREK1, BUB1B, WIZ, PCF11, BUB1, NUCLEOLIN, TPX2, CHTF18, YTHDC2, SUMO1, DYNC1LI2, NSF, SKIC8, SND1, CDK12, FASTKD2, NR2F2, EIF3E,
SEPTIN7, SNRNP200, XRCC6, CKAP5, ACTR1A, ARCN1, CPNE3, SHMT2, PRKAG1, CHD1L, RNF130, INTS3, MRPS18B, EXOC4, XPO5, H1-3, UBL4A, RBBP4, TRRAP, SEC23A, HNRNPU, POLDIP3, CAPZA1, GPS2, LARP4,
TUBG1, HSP90AB1, HNRNPUL2, TFIP11, PNPLA6, PSMD13, THRAP3, TUBB3, TNPO1, KPNA2, GMPS, EIF2S2, PPM1D, DDX18, KHDRBS1, MVP, OLA1, ENAH, CCDC97, FMR1, HNRNPR, PRPF40A, SMC3, TAF5L, NOP53,
RPL4, DDX47, SRP72, GTPBP1, AHNAK, NUDT21, HSPA8, MAGEE2, RECQL, MAGED2, INTS12, RPS6, RPS12, POLD1, PKP3, MTA2, POGZ, MATR3, NCAPG, AKAP8, CLP1, EFTUD2, YLPM1, THAP1, EXOSC10,
PICALM, CNOT10, PSMD1, RPS3, RPL38, EEFSEC, EIF2S1, CDK3, SHC1, HTATSF1, MTREX, RNF32-DT, RPS7, WBP4, CCT4, SMC2, DDX39A, ALYREF, KIFBP, SF3B3, STAT3, RNF17, EIF2B4, PSMC1, PHGDH,
MRPS9, EIF3L, SHROOM3, CDC42, MRPS23, RPL23A, UBE2N, CDKN2AIP, THOC1, TRMT112, POLE, EXOC2, DTYMK, RPL13, DAZAP1, WDR5, SEC23B, NUDCD1, PLOD3, CPSF1, SPTBN1, MPP2, TMOD3, ZCCHC8, SRSF11,
TRIP12, TSLIG3B, DDX42, PAXIP1, UBC, RTCB, HNRNPD, CPSF4, CDC20, RBM42, CAPRIN1, TARDBP, H1-10, GOLGB1, HSPA1B, SRP54, HNRNPA3, HNRNPL, RPS23, UBA5, KMT2D, ARGLU1, CTNND1, EXOSC4, C19orf53,
ZNF638, UCHL5, HLTF, IFI16, TAF15, LRRC40, RPL27A, NDC80, RPS19, PUM1, ELF2, PSMD3, RBM19, PTBP2, TUBB4B, AQR, EHHADH, TFAM, RPS26, TAF1, RANGAP1, MAP2K4, RPS6KB2, HIRA, ANXA2,
ANAPC1, PELP1, RPS18, SEH1L, PPP2R1A, YBX3, PTBP1, PAK4, POLR2E, CUL1, SRSF1, RNPS1, H4C6, FBL, CHD8, HDAC2, KANSL1, PWP1, KIF2C, UBE2M, BZW1, HUWE1, MGME1, DDX3X, SNRPG,
RANBP2, RPL21, SCAF8, COPS3, EXOC3, COPB2, TAF12, RAVER1, DEPDC7, UBE2S, SIN3A, PLEC, RFX5, DIAPH3, TRAP1, HSPA5, MBD3, FEN1, SMARCE1, SSUH2, DDX6, SPATS2L, SNRNP40, RAE1, ARID1A,
FXR1, YEATS4, HNRNPA2B1, DNM2, ANAPC2, INTS6, MACF1, SUMO3, ZC3HAV1, UNC45A, GATAD2B, DRG1, RPA3, PBRM1, EIF2S3, COPG1, TMEM109, CAPG, AURKA, TCP1, HIC2, MAP7, DDX19B, RBM7, CCNT1,
LMNA, RFC2, EIF4A1, SF3A3, UBE2Q1, TUBA1C, STRAP, DCTN2, NCAPD2, EEF1A1, RBM39, PSMC6, MRPS14, POLR1G, UPF2, RPL24, RBM26, PARP1, FAF1, KNL1, SMC1A, S100A10, TANC2, LIMS1, NFKB2,
SETX, H1-2, CCT2, CCT5, TNFAIP2, PSMD12, CDK1, MED16, U2AF2, PPP1CA, USP39, PCBP1, PABPN1, TBL1XR1, USP24, KTI12, ILF2, RBM4, TDRD5, ERCC6L, SCRIB, MDN1, POLR2H, SHOC2, TLN2,
GNAS, ITPK1, SNX2, HPSE, GAPDH, WDR18, LDLRAP1, MED1, DBR1, SRSF4, DDB1, GTF3C1, SENP3, FERMT1, CHD4, C1QBP, RPL12, MAP2K7, SGPL1, EIF3G, NUF2, POLR2C, NIBAN2, NPM1, SUB1,
TRIM29, SMNDC1, COPA, PRPF3, E2F1, RIOK1, RPL17, SLIRP, EIF3F, RPS17, PPIL4, NUP37, RPS6KA4, SF3B1, PAK1, XRCC5, PSMC4, P3H1, HNRNPA1, BRD8, ARAP1, FUS, SEC31B, NUP153, MAX,
PUF60, CDC73, PRP4K, EIF2D, SRSF7, FUBP1, CRYBG1, PSMD2, C11orf58, CCT7, SNRPD3, RBM14, ERCC1, KCTD12, CHD7, SRSF3, MORF4L2, BMI1, MAD1L1, EPRS1, TTK, DDX41, SMARCC2, ARHGEF2, AURKB,
RPL22, RBM10, SYNCRIP, RBMX, ANXA7, ATR, TUBA3E, NRG1, TUBB1, RPS9, CDK9, SNRPE, NUP93, METTL13, CLASP1, PKN2, MRPS31, TUBGCP3, GTF2I, AP3B1, MRPS34, RBM23, VPS51, RPL36, G3BP1,
RAD21, BCAS2, MED4, NOA1, LMO7, TRIP13, MRPS35, XRN2, BUB3, ATM, RPS28, COPG2, RBM3, EIF3I, SNRPB2, ACTR2, HNRNPH3, PRPF8, PDE6A, GTF3C2, MELK, WRNIP1, NOLC1, SMARCB1, VPS33B,
TRIM28, SF3A2, PPIG, CDC23, DIDO1, SF3B2, KIF4A, RFX1, RPL19, WAPL, CCT6A, BCLAF1, PAXBP1, RBM27, GSPT1, ZBTB7C, MAP2K3, SSBP1, HSP90B1, EBNA1BP2, UBN1, ORC2, SYNE1, ELAVL1, GTPBP4,
HSPA12A, RAD50, STAG2, HNF4A, DHX15, PSMC5, BTAF1, GATAD2A, SNRPD1, SOX15, RFC5, AP1B1, NIPBL, FANCI, ANAPC7, ZNF827, DNAJC8, PLRG1, HNRNPC, ETF1, EXOSC5, PRPF31, UPF1, PSPC1, EIF4B,
POLR3C, GSDME, GULP1, SUGT1, PIK3R4, SUPT16H, EIF3H, COL17A1, ATP5F1C, SNX12, KHSRP, RPL31, RPL8, RBM15, LAD1, PRRC2C, SUPV3L1, GEMIN6, SRSF6, STAB1, DDX21, SRRM1, PRPF4, POLR1C, INTS13,
RUVBL1, TUBB, PLK1, AFG2A, RPL7A, FIP1L1, CNOT3, SERBP1, DSP, DMAP1, SEC24C, DOCK2, COPS5, PSTPIP2, SMC4, DDX46, EIF5B, TUFM, EIF4A2, LRRK2, NAT10, SRSF2, THOC2

Link: http://www.ncbi.nlm.nih.gov/gene/10523
